Organism: Homo sapiens
Source: Harmonizome dataset COSMIC Cell Line Gene CNV Profiles
Set type: cell line
Association: gene-cell line associations by copy number variation of gene across cell lines
Measurement: copy number variation by microarray

Low copy number (2):
- RUNDC1 (RUN domain containing 1)
- LOC441601

Gene set: PL-21
cell line derived from haematopoietic_and_lymphoid_tissue (Cancer Cell Line Encyclopedia)
